Androstenediol
Homo sapiens, DSigDB

Evidence: PubChem bioassay activity

Targets (3):
- ESR1 (estrogen receptor 1): Potency 0.0422 uM; Potency 0.0477 uM; Ratio Potency (uM) 0.0815772 uM
- NR3C1 (nuclear receptor subfamily 3 group C member 1): Potency 6.007 uM
- AR (androgen receptor): Potency 0.2985 uM; Ratio Potency (uM) 0.785827 uM; Ratio Potency (uM) 9.89298 uM; Potency 10.6822 uM
